Organism: Sus scrofa
Source: Gene Ontology annotations
Aspect: molecular function
Evidence codes: IBA biological aspect of ancestor; IEA electronic annotation

Genes annotated directly (3):
- NTRK1 (neurotrophic receptor tyrosine kinase 1): enables, IBA
- NTRK2 (neurotrophic receptor tyrosine kinase 2): enables, IEA
- NTRK3 (neurotrophic receptor tyrosine kinase 3): enables, IBA

Further genes annotated to more specific terms (5):
PCSK6, A0A4X1T5V1, FSTL4, FURIN, NGFR

GO term: neurotrophin binding
Binding to a neurotrophin, any of a family of growth factors that prevent apoptosis in neurons and promote nerve growth.
Identifier: GO:0043121
Synonyms: neurotrophic factor binding
Parent terms: is a growth factor binding
Child terms with annotated genes: brain-derived neurotrophic factor binding (2); nerve growth factor binding (5)
